CD8+ T cell, Undefined, Undefined
Homo sapiens, CellMarker 2.0

Cell Ontology: CL:0000625
Papers: CD39 Identifies the CD4 + Tumor-Specific T-cell Population in Human Cancer. Cancer immunology research 2020 (PMID 32759363) | Crosstalk between cancer-associated fibroblasts and immune cells in the tumor microenvironment: new findings and future perspectives. Molecular cancer 2021 (PMID 34635121)
Tissue: Undefined
Condition: Undefined

Marker genes (2):
- ENTPD1 (ectonucleoside triphosphate diphosphohydrolase 1): reported as CD39; experiment (PMID 32759363)
- ITGB3 (integrin subunit beta 3): reported as CD61; review (PMID 34635121)
